# snRNA export from nucleus

Organism: Macaca mulatta
Source: Gene Ontology annotations
Aspect: biological process
Evidence codes: IBA biological aspect of ancestor; IEA electronic annotation

The directed movement of snRNA from the nucleus to the cytoplasm.

Genes annotated directly (2):
- NCBP1 (nuclear cap binding protein subunit 1): involved in, IEA
- PHAX (phosphorylated adaptor for RNA export): involved in, IBA; IEA

Identifier: GO:0006408
Synonyms: snRNA export from cell nucleus; snRNA export out of nucleus; snRNA transport from nucleus to cytoplasm; snRNA-nucleus export
Parent terms: is a RNA export from nucleus; is a snRNA transport
